Transcription factor: E2f3 (E2F transcription factor 3) (part 2 of 3)
Species: Mus musculus
Database: UniBind robust binding sites
Method: ChIP-seq peaks with a well-placed motif match, within 1000 bases of a transcription start site; from most of the collection's experiments

Genes with a site, most supported first, continued:
Gm19412, Rgl2, Slc39a7, Rxrb, Gm20427, Brd2, Rnf5, Nelfe, Skic2, Neu1, Lsm2, ENSMUSG00000073415, Atp6v1g2, Nfkbil1, Tubb5, H2-M10.3, Polr1has, Polr1h, ENSMUSG00000118642, Cdc5l, B230354K17Rik, Tjap1, Abcc10, Dnph1, Mir6976,
Usp49, Tfeb, Gm22978, Tbc1d5, Sgo1, Yju2, Gm16712, Hdgfl2, Tnfaip8l1, Plin3, Rfx2, Mllt1, Acer1, Clpp, Gtf2f1, ENSMUSG00000109739, Khsrp, ENSMUSG00000117178, Ddx11, ENSMUSG00000088581, Myl12a, Gm49909, Spdya, Birc6, Galm,
Gm50087, Dhx57, Morn2, Arhgef33, Gm10190, Map4k3, ENSMUSG00000054957, Zfp36l2, Thada, Ppm1b, 1110020A21Rik, Slc3a1, Camkmt, Foxn2, Svil, Zfp438, Arhgap12, Epc1, Mir1893, Gm28529, Ccny, Usp14, Cables1, ENSMUSG00000097440, Kctd1,
Dsg2, Trappc8, Mapre2, ENSMUSG00000086287, Pik3c3, Wdr33, Stard4, Hspa9, Smim33, Slc35a4, Apbb3, Pcdhgc4, Diaph1, Nr3c1, Yipf5, Tcerg1, Ythdc2, Trim36, Srfbp1, Snx2, Snx24, Cep120, Lmnb1, Synpo, Sec11c,
Gm50117, Pmaip1, Mppe1, Tcf4, Poli, Mbd2, Smad4, Elac1, Mbd1, Smad2, Ark2n, ENSMUSG00000056682, Haus1, Nfatc1, Mbp, Mrpl21, Ighmbp2, Tcirg1, Ndufs8, Ndufv1, Aip, Coro1b, Kdm2a, Sf3b2, Gm50203,
ENSMUSG00000043488, Neat1, Mrpl49, Fau, Tm7sf2, Sf1, ENSMUSG00000079467, Rtn3, Tmem179b, Zbtb3, Ganab, Fads1, Tmem138, Cyb561a3, Prpf19, Or5b21, Klf9, Ptar1, Tjp2, Pum3, Rcl1, Sgms1os1, Minpp1, Gm54639, Pten,
Gm29863, Rnls, Kif20b, ENSMUSG00000101966, Gm50140, Rpp30, Pcgf5, Gm47735, Exoc6, ENSMUSG00000069554, Cep55, Fra10ac1, Pdlim1, Sorbs1, Gm27042, Zfyve27, Golga7b, R3hcc1l, Pyroxd2, Erlin1, Cwf19l1, Gm50337, Ndufb8, Hif1an, Mrpl43,
Twnk, Lzts2, Kazald1, Kcnip2, Pprc1, Wbp1l, Sfr1, Add3, Shoc2, Bbip1, Zdhhc6, Vti1a, Tcf7l2, Pdzd8, Gm28351, Prdx3, Cdnf, Msantd7, Hspa14, Optn, Nudt5, Cdc123, Upf2, Il2ra, Otud1,
Psd4, Gm27193, Ehmt1, Nrarp, Tubb4b, Paxx, Lcn3, Agpat2, Surf4, Stkld1, Brd3, Wdr5, Gle1, Dync2i2, Set, Zdhhc12, Zer1, Tbc1d13, Tor1a, Abl1, Slc25a25, Gm13412, Eeig1, Dpm2, Stxbp1,
Gm13408, Phf19, Or1j4, Psmb7, Nr6a1, Arpc5l, Gm13455, Qtman, Orc4, Mbd5, Gm25215, Ssb, 6430710C18Rik, Sp3os, Sp9, Chn1, Atp5mc3, Lnpk, ENSMUSG00000087205, ENSMUSG00000082152, Prkra, Cwc22, Selenoh, Clp1, Or5ak20,
Or5m12, Or8h8, Or4s2b, Fnbp4, Mtch2, Ddb2, Ckap5, Harbi1, Atg13, Mdk, Accs, Accsl, Iftap, Apip, Pdhx, Abtb2, Hipk3, Pax6, Gm13922, Slc12a6, ENSMUSG00000096764, Scg5, Tmco5a, ENSMUSG00000086462, Fam98b,
Bub1b, Dnajc17, Zfyve19, Vps18, Itpka, Ell3, Serf2, Eif3j1, ENSMUSG00000104603, Gabpb1, ENSMUSG00000098024, Usp8, Trpm7, Ap4e1, Mertk, Zc3h8, Zc3h6, Gm10762, Slc20a1, Gm56350, Snrpb, Nop56, Snord57, Gm23650, Gm23187,
Idh3b, Lzts3, Mir103-2, Mkks, Slx4ip, Gm56450, Gm14083, Dstn, Kat14, Pet117, Dtd1, Crnkl1, Cfap61, ENSMUSG00000099304, Zfp1001, 3300002I08Rik, Nanp, Sox12, Id1, Tpx2, Ttll9, Tm9sf4, Pofut1, Plagl2, Gm14216,
Raly, Ahcy, ENSMUSG00000109877, Eif6, Gm16098, Gdf5, Phf20, Dlgap4, 4930405A21Rik, ENSMUSG00000098750, Dsn1, Manbal, ENSMUSG00000081740, Gm24379, Sack1d, Zhx3, Lpin3, Gm16751, Oser1, ENSMUSG00000099632, Ube2c, ENSMUSG00000086453, Acot8, Zswim3, Prex1,
Cse1l, Ddx27, Ube2v1, Zfp64, Rbm38, ENSMUSG00000082765, Gm14400, Zfp972, Cables2, Gata5, Slco4a1, Mrgbp, Gid8, Ppdpf, Rtel1, Gm38291, ENSMUSG00000104092, Impa1, Ca2, Mtfr1, ENSMUSG00000048106, Ect2, 1700125G22Rik, Prkci, Skil,
Gm36990, Zfp639, Gm37592, Gm37353, Fxr1, Gm43077, Ccna2, Spry1, Gm42922, Plk4, Jade1, ENSMUSG00000103843, ENSMUSG00000103477, Mbnl1, P2ry1, ENSMUSG00000102564, Mme, Plch1, Slc33a1, Gmps, ENSMUSG00000093447, Tiparp, 4931440P22Rik, Rsrc1, Mlf1,
Gm20356, Etfdh, 4930579G24Rik, ENSMUSG00000056023, Plrg1, ENSMUSG00000104043, Snord73a, Lrba, Arhgef11, ENSMUSG00000093230, Prcc, Hdgf, Mrpl24, Cct3, Tsacc, Smg5, Khdc4, Gm43714, Dpm3, Efna3, Cks1b, Shc1, Ltap1, Ubap2l, Gm53012,
Gatad2b, Ilf2, S100a3, Hmgb1-ps5, Ciart, Bola1, Rbm8a, 6330549D23Rik, Pex11b, Gm42957, Notch2, Csde1, Bcas2, Rsbn1, ENSMUSG00000106453, Rap1a, ENSMUSG00000105872, Sypl2, ENSMUSG00000105961, Stxbp3, Dph5, A930005H10Rik, Dpyd, Gm10652, Gclm,
Arln, 4933405D12Rik, Sec24d, Mettl14, Gm42510, ENSMUSG00000104888, Fam241a, D030025E07Rik, Lef1, Lef1os1, Cenpe, Adh5, Metap1, Pkn2, Gm43646, 9530052C20Rik, 4930519L02Rik, Gm43445, Ccn1, ENSMUSG00000097183, ENSMUSG00000106023, Zzz3, Rabggtb, ENSMUSG00000065463, Gm43400,
Lrrc40, Gm43362, Asph, Dpy19l4, Esrp1, Gm11873, Usp45, Pm20d2, Aco1, Tzmp1, Myorg, Il11ra1, Fancg, Arhgef39, Hint2, Glipr2, Melk, Zbtb5, 1700055D18Rik, Hemgn, Anp32b, Coro2a, Tgfbr1, ENSMUSG00000085654, Txn1,
Ecpas, Ptbp3, ENSMUSG00000046145, Slc46a2, ENSMUSG00000081755, Slc31a1, Fkbp15, Prpf4, Cdc26, Wdr31, Alad, Pole3, 4933430I17Rik, Rgs3, Tmem268, Nfib, Zdhhc21, Ccdc171, Mllt3, Gm12631, Mtap, Jun, Nfia, Pde4b, Tmem61,
Ttc4, Acot11, Lrrc42, Ift25, Lrp8, Lrp8os3, Magoh, Coa7, Ttc39a, Ttc39aos1, Foxd2, Foxd2os, Efcab14, Mob3c, ENSMUSG00000028698, Mast2, Gpbp1l1, Tesk2, Hpdl, ENSMUSG00000094405, Nfyc, Cap1, Ppie, Pabpc4, Sf3a3,
Meaf6, Gm12932, Oscp1, Lsm10, Adprs, Tmem54, Khdrbs1, Zcchc17, Snrnp40, Epb41, ENSMUSG00000084869, Ythdf2, Rcc1, Ppp1r8, Wasf2, Pigv, Crybg2, Pdik1l, Gm12982, ENSMUSG00000085002, Pnrc2, Gale, Lypla2, Id3, Usp48,
Hp1bp3, Rcc2, Crocc, Cplane2, Spen, Ddi2, Casp9, Zfp980, Gm21411, Zfp989, Zfp982, Zfp985, Zfp984, Mad2l2, Exosc10, Gpr157, Rere, Vamp3, Camta1, Dnajc11, Phf13, Hes2, Arhgef16, Ints11, Cptp,
ENSMUSG00000106064, Dbf4, Slc25a40, Sema3e, Sema3c, Phtf2, Tmem60, Fgl2, Napepld, Psmc2, Dnajc2, Rint1, Rheb, Xrcc2, Gm43096, Gm5551, Rbm33, 9530036O11Rik, Lmbr1, ENSMUSG00000097561, Ube3c, Cenpa, Gpn1, ENSMUSG00000107142, Fosl2,
Ppp1cb, Depdc5, ENSMUSG00000081618, Poln, Haus3, Grpel1, 2210406O10Rik, Mrfap1, Zbtb49, Lyar, Otop1, Wdr1, Gm43184, Gm43183, Lcorl, ENSMUSG00000105459, Gm43648, Lgi2, Pi4k2b, Stim2, Rell1, Fam114a1, Mir574, Pds5a, N4bp2,
ENSMUSG00000106978, Fryl, ENSMUSG00000107009, Srd5a3, Igfbp7, ENSMUSG00000044058, Grsf1, Cox18, Gm9958, Ankrd17, 1700063O14Rik, Ccng2, Cnot6l, Hnrnpd, Lin54, ENSMUSG00000088742, ENSMUSG00000104684, Lrrc8b, Gm43083, Rnf212, A430073D23Rik, Ankle2, ENSMUSG00000104970, 2900026A02Rik, Coro1c,
Oasl1, Gm13822, Sppl3, Mlec, Coq5, ENSMUSG00000094377, ENSMUSG00000096243, Rplp0, Brap, Arpc3, Anapc7, Atp2a2, 4932422M17Rik, Bcl7a, Zcchc8, Ogfod2, ENSMUSG00000085433, Mphosph9, Mtrfr, Kmt5a, Aacs, Slc15a4, Gm43474, Stx2, Sfswap,
ENSMUSG00000104873, Gm42979, Tmem248, Gm6598, Tyw1, Gm42588, Gtf2ird2, Gtf2i, Syna, Cldn3, Bud23, Dnajc30, Vps37d, Mlxipl, Por, Polr2j, Lrwd1, Alkbh4, Gm43649, 4933404O12Rik, Plod3, Znhit1, Pop7, 9130604C24Rik, Epo,
Gnb2, Lrch4, Agfg2, Gpc2, Stag3, Gm43720, Mafk, Eif3b, Gna12, Gm43708, Zdhhc4, ENSMUSG00000089889, Rac1, Bri3, Cdk8, N4bp2l2, Casd1, Sdhaf3, Gm26774, ENSMUSG00000084418, Lsm8, ENSMUSG00000106874, Rbm28, Gm22321, Creb3l2,
Kdm7a, Gm49041, Cul1, ENSMUSG00000052241, Pdia4, Zfp212, Zfp775, Fam221a, ENSMUSG00000118645, Skap2, Gm44077, Hoxa4, Gm44080, Chn2, Gars1, Mindy4, Kbtbd2, ENSMUSG00000108080, Igkv4-86, Igkc, Foxi3, Thnsl2, Kdm3a, Immt, Gm44771,
Kcmf1, Dnah6, Gm43900, Hk2, Dctn1, Tet3, B230319C09Rik, Paip2b, Zfp638, Cyp26b1, ENSMUSG00000088849, Nat8f4, Gm7545, Snrpg, C87436, Aplf, E230015B07Rik, Copg1, Eefsec, ENSMUSG00000107561, Kbtbd12, Nup210, Gm45218, Slc6a6, ENSMUSG00000045095,
Kbtbd8, ENSMUSG00000085413, Uba3, Foxp1, Gm18422, Shq1, Bhlhe40, Arl8b, Gm20386, ENSMUSG00000077262, Lmcd1, Setd5, Gt(ROSA)26Sor, Ogg1, Gm15492, Creld1, Tamm41, Gm43926, Hnrnpf, Gm43863, Fbxl14, Phc1, Gm5112, Mir200c, Gm15884,
Ptms, Chd4, Gapdh, Tigar, Parp11, Tex52, Gm44596, Itfg2, Fkbp4, Gm10069, Klra6, Lockd, Gprc5a, Fam234b, Ube2q2l, Atf7ip, Gm44140, H4c16, Gm43969, Aebp2, Pyroxd1, Stk38l, Caprin2, Leng8, D030047H15Rik,
Leng9, Rdh13, Kmt5c, Ube2s, Fiz1, Rasl2-9, Zfp444, Zfp954, Gm44697, Zscan22, Trim28, Ranbp2-ps11, Ranbp2-ps12, Inafm1, Zc3h4, Six5, Meiosin, ENSMUSG00000097266, Ppp1r37, Gemin7, Tomm40, Lncob1, Gm16174, Pvr, ENSMUSG00000090075,
Nlrp5, Mir7048, Erf, Lipe, 4732471J01Rik, Cyp2s1, Gm46015, Cyp2b23, Rab4b, Sertad1, Zfp607b, Dyrk1b, Timm50, Rps16, ENSMUSG00000077711, Pak4, Samd4b, Map4k1, Eif3k, Zfp420, Zfp568, Zfp146, Gm5113, Tbcb, Polr2i,
1700020L13Rik, Wdr62, Nfkbid, Proser3, Mir9769, Psenen, U2af1l4, Gm49396, Scgb2b4-ps, ENSMUSG00000084296, Uba2, Gpi1, Lsm14a, ENSMUSG00000108732, Pepd, Cebpg, ENSMUSG00000108333, Cebpa, Gm45091, Nudt19, ENSMUSG00000097509, Gm22203, Vmn2r57, Vmn2r-ps54, Zfp719,
Myh14, Gm15545, Prmt1, Rps11, Kash5, Trpm4, Ppfia3, Sphk2, Rpl18, Kdelr1, Saal1, Ldhc, Tsg101, Spty2d1, Gm32031, Nav2, Prmt3, Nipa2, ENSMUSG00000087178, Ube3a, Gm27252, Klf13, Mphosph10, Mcee, Snrpa1,
Selenos, Gm45081, Lrrk1, Gm44669, A730056A06Rik, Gm44552, Fanci, Rccd1, ENSMUSG00000091989, Iqgap1, Gm44899, Mex3b, ENSMUSG00000109383, Abhd17c, ENSMUSG00000097016, Vmn2r-ps78, Hikeshi, Eed, E230029C05Rik, Picalm, 2310010J17Rik, Ankrd42, Gm37008, Gm45200, Pak1,
Thap12, ENSMUSG00000086477, Gm18943, Rps3, Snord15a, Ucp2, Rab6a, Mrpl48, Lrrc51, Or51a7, Or2ag12, Gm44773, Ppfibp2, Or5p5, Eif3f, Akip1, Tmem41b, Zfp143, ENSMUSG00000073867, Sbf2, Rnf141, Zbed5-ps, Rras2, Cyp2r1, 1110004F10Rik,
ENSMUSG00000087621, Arl6ip1, Gprc5b, Rexo5, Eri2, Abca15, Polr3e, Mettl9, ENSMUSG00000053358, Ndufab1, Tnrc6a, Gm15339, Sbk1, Atxn2l, Taok2, Mylpf, Tbc1d10b, Zfp764, Zfp688, Srcap, 1700008J07Rik, Fbxl19, Bckdk, Kat8, Pycard,
Gm45205, Rusf1, Tial1, Gm32816, Ate1, Nsmce4a, Acadsb, Ikzf5, Bnip3, Echs1, Cox8b, Ifitm2, Gm45717, Sigirr, Tmem80, Pnpla2, Cdkn1c, Nap1l4, Dhcr7, Cttn, Gm14376, Snapc2, Gm6410, Irs2, Cars2,
Mcf2l, Slc9d1, Dcun1d2, ENSMUSG00000107742, Upf3a, Xkr5, Defb15, Smim19, Slc20a2, Dkk4, Nkx6-3, Gpat4, ENSMUSG00000103925, Gins4, Plekha2, ENSMUSG00000110148, Ash2l, Zfp703, Rab11fip1, Gm45252, Wrn, Purg, Gsr, Dlc1, Ufsp2,
Cfap96, Cdkn2aip, E030037K01Rik, Spcs3, Hmgb2, Mfap3l, Nek1, 4930512H18Rik, ENSMUSG00000109579, Gm45445, Gm45911, Atp6v1b2, Slc18a1, Zfp869, Gatad2a, Borcs8, Rfxank, ENSMUSG00000079033, Crtc1, Ssbp4, Gdf15, Jund, ENSMUSG00000080058, Rpl18a, Colgalt1,
Jak3, Ap1m1, Smim7, Nr3c2, ENSMUSG00000110057, Gm45434, Tbc1d9, ENSMUSG00000074228, Dcaf15, Syce2, Rnaseh2a, Brd7, Cyld, Herpud1, Gm15890, Polr2c, Katnb1, Cnot1, 4930513N10Rik, Gm45663, Gm45711, Cmtm1, Gm45725, Cbfb, Phaf1,
Matcap1, ENSMUSG00000110611, Tppp3, Nfatc3, Slc7a6, Dhodh, Ist1, Hydin, ENSMUSG00000097409, Fcsk, Ddx19a, Glg1, Fa2h, Cfdp1, Kars1, Terf2ip, Adamts18, Gcsh, Cmip, Dnaaf1, Hsdl1, Cotl1, Gm15684, Gse1, Banp,
Gm27011, Zfpm1, ENSMUSG00000065915, Ccsap, Galnt2, Tsnax, Map3k21, Kcnk1, Irf2bp2, Gm3952, Gm10722, Gm10720, Gm10718, Gm10717, Ccdc82, Fbxl12, Ubl5, Keap1, Ilf3, Swsap1, Anln, Rp9, Acad8, Thyn1, St14,
Prdm10, 4930517E14Rik, Dcps, Cdon, Hyls1, Pate2, Slc37a2, Gm48081, Or8d6, Or10d5b, Cbl, Kmt2a, ENSMUSG00000110773, Ube4a, Cep164, Pafah1b2, Gm5617, Rbm7, Usp28, Sik2, Pou2af2, Arhgap20, Fdx1, Ireb2, Etfa,
Tspan3, Hmg20a, Sin3a, Arid3b, Pml, Adpgk, Pkm, Myo9a, Senp8, Lrrc49, B930092H01Rik, Tle3, ENSMUSG00000074256, Glce, Mir5133, ENSMUSG00000111193, Fem1b, Cln6, Smad3, Smad6, ENSMUSG00000095738, Parp16, Clpx, Pdcd7, Zfp609,
Dapk2, Rps27l, Rora, Bnip2, Gm28731, Adam10, Tex9, Nedd4, Atosa, Arpp19, Myo5c, Mapk6, 4933433G15Rik, Leo1, Tmod3, Sack1b, Cgas, Eef1a1, Slc17a5, Cox7a2, Cdc50a, 4930429F24Rik, Phip, LOC118567674, Gm37307,
Ttk, Ibtk, ENSMUSG00000103715, Dop1a, Snx14, Snhg5, 9430037G07Rik, 9330159M07Rik, Gm26611, Morf4l1, Pxylp1, Cep70, Gm38327, Armc8, Ky, Gm36957, Amotl2, Tmem108, Atp2c1, Rad54l2, Rassf1, ENSMUSG00000102300, Gmppb, Apeh, ENSMUSG00000095798,
Celsr3, Map4, Nbeal2, Mlh1, Epm2aip1, Cmtm6, Azi2, Gm33460, Gm16295, Ctdspl, Acaa1a, Gorasp1, Ttc21a, Ctnnb1, Ulk4, ENSMUSG00000110863, Lyzl4, Ss18l2, ENSMUSG00000111605, Tmem42, Gm9856, Gm49323, Ccr9, Slc6a20a, Clcn5,
Flicr, Ppp1r3f, Gm14636, Uxt, A230072C01Rik, Lonrf3, Slc25a5, Rpl39, Sash3, ENSMUSG00000098271, Pabir2, Mmgt1, Gm6760, Fate1, Bcap31, Abcd1, Naa10, Mecp2, Rpl10, Dkc1, Amer1, Pdzd11, Kif4, Med12, Apool,
Nox1, Tceal9, Gm15282, Gm6368, Pfkfb1, Rps6ka3, Map7d2, Cdkl5, Pir, Msl3, Lypla1, Gm37988, Gm37275, ENSMUSG00000097797, Adhfe1, Prex2, Terf1, Gm28095, Tmem70, Defb41, Gm17837, Tram2, Gm28287, Gm4956, Smap1,
Gm38198, Spata31e2, Ptp4a1, Cfc1, Cnnm3, Unc50, Coa5, ENSMUSG00000041878, Tpp2, Gm29453, Stat1, Gm5975, Nab1, Osgepl1, Pgap1, Sf3b1, Coq10b, ENSMUSG00000103030, Mob4, 1700066M21Rik, 4930558J18Rik, Spats2l, ENSMUSG00000089822, Orc2, Gm15834,
Cflar, Fzd7, Fam117b, Cyp20a1, Abi2, Ino80d, Ino80dos, ENSMUSG00000094290, Fastkd2, Mdh1b, Klf7, ENSMUSG00000100774, Gm24729, Rpe, Acadl, Atic, Mreg, Tmem169, Pecr, Rpl37a, Zfp142, Bcs1l, ENSMUSG00000093155, Ihh, Chpf,
Tmem198, ENSMUSG00000099996, Acsl3, Utp14b, Wdfy1, ENSMUSG00000104497, ENSMUSG00000099552, Ccdc195, Rhbdd1, Gm47955, Cab39, Psmd1, Cops7b, Atg16l1, Arl4c, Per2, Ift54, Ndufa10, Bok, Macir, Gm28801, ENSMUSG00000100955, Gm29013, Rnf152, Gm17634,
Tnfrsf11a, Dsel, Rnu4atac, ENSMUSG00000107722, Ptpn4, Steap3, Gm37043, Ccdc93, Gm37066, Slc35f5, ENSMUSG00000101015, Ubxn4, Yod1, Srgap2, Fam72a, Slc41a1, Nucks1, Pik3c2b, Ppp1r15b, Gm26616, Adipor1, Timm17a, Inava, Gm37293, ENSMUSG00000102277,
ENSMUSG00000096117, Gm38266, Uchl5, Ro60, Gm29170, Gm9687, Rnf2, Edem3, 2810414N06Rik, Shcbp1l, Rnasel, Gm29441, Gm9530, ENSMUSG00000049881, Rasal2, Gm37088, Zbtb37, Gas5, Gm26224, Ankrd45, Tnfsf4, Dnm3os, Fmo4, Mettl18, Firrm,
Atp1b1, 4930568G15Rik, Tiprl, Hsd17b7, 3110045C21Rik, Uap1, Gm37748, Uhmk1, Usf1, Pea15a, Vsig8, Gm26801, Gm37313, Tfb2m, Cnst, Cdc42bpa, Itpkb, ENSMUSG00000055676, Parp1, Lin9, Ephx1, ENSMUSG00000103722, ENSMUSG00000102234, Capn2, BC085271,
Dusp10, 1700056E22Rik, Rab3gap2, Eprs1, ENSMUSG00000097261, Gm52958, Lyplal1, Gm37134, Esrrg, Gm37929, ENSMUSG00000102248, Tatdn3, Nsl1, Pacc1, ENSMUSG00000103114, A130010J15Rik, Gm37650, ENSMUSG00000103776, Cd46, Plekhg1, Tab2, Ust, Gm26674, ENSMUSG00000101621, Gm10944,
Shprh, Fuca2, ENSMUSG00000112102, ENSMUSG00000019865, Vta1, Cited2, Nhsl1, Tnfaip3, Ifngr1, Il20ra, Pex7, Eya4, Med23, Arg1, ENSMUSG00000112758, Epb41l2, ENSMUSG00000112610, Ncoa7, Hey2, Gm5422, Gm47700, Sult3a1, Rwdd1, Gm48045, Frk,
ENSMUSG00000096080, ENSMUSG00000111055, Slc60a2b, ENSMUSG00000097890, Gm8948, ENSMUSG00000038491, Gm47099, Armc2, 1700016J18Rik, Ostm1, Sec63, Qrsl1, Crybg1, ENSMUSG00000075162, ENSMUSG00000091358, Gm18669, Prdm1, ENSMUSG00000098418, Gm26016, Lin28b, Hace1, Ascc3, Gm5040, Dcbld1, ENSMUSG00000112376,
Gm19395, Duxf3, Mcu, ENSMUSG00000071280, Dnajb12, Chst3, Unc5b, Sgpl1, Lrrc20, Macroh2a2, Hkdc1, Ddx21, Gm47257, Hnrnph3, Pbld2, Gm26576, Gm31763, Ccdc6, ENSMUSG00000037747, Rpl19-ps2, Gnaz, Lrrc75b, Ddt, Gstt4, Chchd10,
Zfp280b, Lss, Pcbp3, Slx9, Ube2g2, Cfap410, Trappc10, Pdxk, Mier2, Kiss1r, R3hdm4, Stk11, Atp5f1d, Midn, Gamt, Rps15, Abhd17a, Gm29093, Oaz1, Sppl2b, Lsm7, Map2k2, Hmg20b, Nfic, Zfp433,
Zfp873, AU041133, ENSMUSG00000112110, Zfp938, Gm47382, Txnrd1, Appl2, Cry1, Ascl4, Timp3, Syn3, Arl1, Gm4925, Ikbip, Apaf1, Slc25a3, Nedd1, Tmcc3, Mrpl42, ENSMUSG00000089618, Eea1, Btg1, Lum, Atp2b1, Gm34574,
Gm48884, Kitl, Alx1, Gm15664, Ccdc59, Mettl25, Acss3, Pawr, ENSMUSG00000111968, Osbpl8, Atxn7l3b, ENSMUSG00000097185, Thap2, Rab3ip, ENSMUSG00000112627, Frs2, Slc35e3, Gm47434, Llph, Wif1, Xpot, Rxylt1, Slc16a7, Lrig3, Cyp27b1,
Marchf9, Arhgef25, Pip4k2c, Dctn2, Ddit3, ENSMUSG00000092384, LOC139637967, Mars1, R3hdm2, Stat6, Naca, Atp5f1b, Snord59a, ENSMUSG00000111947, Cs, Coq10a, Myl6b, Zc3h10, Erbb3, Rab5b, Pym1, Or6c1b, Gm31793, Selenom, ENSMUSG00000088250,
Slc35e4, Sf3a1, Ccdc157, Ascc2, Zmat5, Uqcr10, Nf2, Ap1b1, Kremen1, Znrf3, Nudcd3, A730071L15Rik, Myo1g, Ppp3r1, Pno1, Dnaaf10, Spred2, Actr2, Gm12033, Lgalsl, Gm12037, Gm12043, ENSMUSG00000093168, Gm12047, Tmem17,
ENSMUSG00000092626, Commd1, Commd1b, Fam161a, ENSMUSG00000085167, ENSMUSG00000032985, Cfap36, Ccdc88a, Mtif2, Sptbn1, Asb3, Erlec1, Rhbdf1, Pank3, Fbll1, Wwc1, Gm22127, Mat2b, Pttg1, Adra1b, Med7, Rack1, Cdk2ap1rt, Gm16170, Mgat4b,
Zfp354a, Rmnd5b, Xtbd1, Mir7671, Irf1, Cdc42se2, Cnot8, Zfp39, ENSMUSG00000086063, Arf1, Rasd1, Pemt, Dhrs7b, Map2k3, Map2k3os, Usp22, B9d1, ENSMUSG00000060808, Prpsap2, Ulk2, Pigl, ENSMUSG00000086677, Pmp22, Tmem220, Per1,
9130213A22Rik, Aloxe3, Trp53, Eif4a1, Gps2, Eif5a, Slc2a4, Cldn7, Dvl2, Med11, Pld2, ENSMUSG00000072768, Slc25a11, Rnf167, Gm12319, ENSMUSG00000111450, Med31, 4930563E22Rik, Ctns, Shpk, ENSMUSG00000086278, ENSMUSG00000061246, Or3a1d, Pafah1b1, Mnt,
Dph1, Prpf8, Slc43a2, Myo1c, Tlcd3a, Dbil5, Gemin4, Trp53i13, Taok1, Flot2, Bltp2, Nlk, Ccnq, Ksr1, Wsb1, ENSMUSG00000084969, Crlf3, Rhot1, Cdk5r1, Myo1d, Gm11418, Ap2b1, ENSMUSG00000081449, Aatf, Dhrs11,
4930502E09Rik, Ggnbp2, Vmp1, Ptrh2, Ypel2, Vezf1, Akap1, Hlf, Mbtd1, Nme2, Spag9, Xylt2, Gm11542, Itga3, Gngt2, Atp5mc1, Cdk5rap3, D030028A08Rik, Mrpl10, Lrrc46, Cwc25, Plxdc1, Pgap3, Erbb2, Grb7,
Psmd3, ENSMUSG00000085955, Rara, Smarce1, Gm52962, Gm11566, Krt19, Klhl11, Acly, Dnajc7, Nkiras2, Kcnh4, Stat5b, Psmc3ip, Rnd2, Dhx8, Dusp3, Cfap97d1, C1ql1, Nmt1, Map3k14, ENSMUSG00000078635, Arhgap27, Lrrc37, Rprml,
Nsf, Arf2, Gm11659, Cdc27, Myl4, Map3k3, Gm11706, Bptf, Nol11, Psmd12, Helz, ENSMUSG00000059706, Rgs9, Gna13, Gm11696, Amz2, Wipi1, Cog1, Cdc42ep4, Rab37, Fdxr, Ush1g, Otop2, Kctd2, Atp5pd,
Slc16a5, Mif4gd, ENSMUSG00000087064, Itgb4, H3f3b, Trim65, Mrpl38, Fbf1, Acox1, Ten1, Rhbdf2, Snhg16, Snord1c, St6galnac2, ENSMUSG00000078586, Jmjd6, Mettl23, Septin9, Usp36, Cant1, Sgsh, Slc26a11, Nptx1, Gm11762, Cep131,
0610009L18Rik, Actg1, Faap100, Nploc4, Arhgdia, ENSMUSG00000102881, Ogfod3, Hexd, Foxk2, Dtnb, Dnmt3a, Efr3b, Itsn2, Gm3625, ENSMUSG00000075833, Ubxn2a, ENSMUSG00000111898, Ldah, ENSMUSG00000112694, Laptm4a, Platr19, Trib2, ENSMUSG00000097580, Hpcal1, Cpsf3,
ENSMUSG00000062352, Adam17, Gm49586, Rnf144a, Mir6538, Rsad2, Trappc12, Eipr1, Dld, Hbp1, Prkar2b, Ccdc71l, Sypl1, 4933406C10Rik, ENSMUSG00000065195, Gm48237, Lrrc72, Gm48713, Arl4a, Arl4aos, Ifrd1, Gm7008, Mir1938, Immp2l, Gm15902,
Stxbp6, Nova1, ENSMUSG00000112926, ENSMUSG00000112437, ENSMUSG00000064489, Sptssa, Aldoart2, Ralgapa1, ENSMUSG00000046747, ENSMUSG00000092949, Mipol1, Prps1l3, Ttc6, Sec23a, Gemin2, ENSMUSG00000084664, Gm4806, Fkbp3, ENSMUSG00000113501, Klhdc2, ENSMUSG00000099250, ENSMUSG00000105145, ENSMUSG00000105398, Arf6, ENSMUSG00000052673,
Sav1, Six1, Cdc50b, Hif1a, Akap5, Gm48230, 9230116L04Rik, Actn1, Gm47766, Exd2, ENSMUSG00000112606, Susd6, Gm47941, Srsf5, ENSMUSG00000112880, Cox16, Sipa1l1, Gm48242, Gm29361, Riox1, Gm26571, Acot4, ENSMUSG00000113475, Gm40474, Pnma1,
Gm5436, Zfp410, Gm47484, Rnf113a2, Aldh6a1, Lin52, Dlst, Eif2b2, Mlh3, Tmed10, Gm47819, 4930473H19Rik, Sel1l, Galc, Gm47439, Ttc8, Gm47116, Foxn3, Gm10433, Gm48296, Trip11, ENSMUSG00000093579, Lgmn, Itpk1, Lyset,
Moap1, Btbd7, Serpina1f, Syne3, Gm17032, Slc25a29, Mir345, Dlk1, Gm37899, Wdr20, Gm26912, Traf3, Cdc42bpb, Coa8, Bag5, Mir203, Cep170b, ENSMUSG00000097476, Pacs2, Tex22, Crip1, ENSMUSG00000104355, Ighv10-4, Ighv1-63, Dync2i1,
Gm9267, Tasor2, Gm46401, Wdr37, Gm48374, Gtpbp4, Gm18262, Lyst, B3galnt2, Gli3, ENSMUSG00000097806, Gm17890, Cdk13, Rala, ENSMUSG00000113528, Epdr1, Elmo1, Gpx5, Mir1896, Zkscan8, H2ac13, H2bc13, Gm11292, Vmn1r203, Gm11300,
Vmn1r220, Abt1, C230035I16Rik, ENSMUSG00000104750, H1f4, H4c3, H1f2, H2bc3, H3c1, ENSMUSG00000095744, Mboat1, Foxc1, Gmds, ENSMUSG00000113965, Nqo2, Prpf4b, ENSMUSG00000113170, Eci2, Gm40910, Rpp40, Gm48746, Rreb1, Pak1ip1, A730081D07Rik, Tmem14c,
ENSMUSG00000100071, Hivep1, Nol7, Gm47448, Tpmt, Kdm1b, Zfp169, ENSMUSG00000053181, Ninj1, Sema4d, Gadd45g, Auh, Sfxn1, 4833439L19Rik, Higd2a, Nop16, Cdhr2, Uimc1, Caml, Pitx1, Tgfbi, Smad5, ENSMUSG00000098328, ENSMUSG00000098614, ENSMUSG00000098732,
Hnrnpa0, Gm46419, 4930528D03Rik, Tut7, ENSMUSG00000114354, Gas1, Gm48488, Gm49359, Zfp934, Ptdss1, Mterf3, 4933433G19Rik, Gm35514, Ndufs6, Mrpl36, Exoc3, Sdha, Ccdc127, Gm21959, Arb2a, Gm18990, Polr3g, Mblac2, Cetn3, ENSMUSG00000097793,
Gm4936, Tmem161b, A230107N01Rik, Ccnh, Atg10, Jmy, F2r, Poc5, Gcnt4, ENSMUSG00000114348, Btf3, Gm9828, Mccc2, Bdp1, Cenph, Pik3r1, ENSMUSG00000114730, Erbin, Trappc13, Trim23, Shld3, ENSMUSG00000059877, Kif2a, 3830408C21Rik, Zswim6,
Smim15, Pde4d, Esm1, Gm47464, Itga1, Gm49395, Hcn1, Ccl28, 4930555G01Rik, 4930521O11Rik, Gm16741, Pxk, Pdhb, Kctd6, Cfap20dc, 4930455B14Rik, Ptprg, Gm11100, Nid2, Ecd, Fam149b, Anxa7, Usp54, ENSMUSG00000099966, Chchd1,
ENSMUSG00000097577, Plau, Adk, Kat6b, Samd8, Comtd1, A430057M04Rik, C130012C08Rik, ENSMUSG00000114967, Ppif, Anxa11, Hesx1, Il17rb, Chdh, Tkt, Rft1, Stimate, Glt8d1, Spcs1, Bap1, Phf7, Eaf1, Mettl6, Gm49032, Ccser2,
Ghitm, ENSMUSG00000093383, Tspan14, Ero1a, Gm37257, Cdkn3, Cnih1, Gm48933, Samd4, Gm10371, Gm49132, Dlgap5, Tmem260, Ap5m1, Exoc5, Or4k1, Or4k6, Osgep, Apex1, Pip4p1, Rnase4, Ang, Ear14, Gm7106, Ear-ps4,
Arhgef40, Hnrnpc, Supt16, ENSMUSG00000097533, Mettl3, ENSMUSG00000076760, Trav6-1, Trav6d-4, Prmt5, Ap1g2, Pck2, Emc9, Psme2, Gm49299, Sdr39u1, Mphosph8, Btf3-ps18, Eef1akmt1, 1700039M10Rik, Lats2, Gm49361, Cab39l, Setdb2, Gucy1b2, ENSMUSG00000089531,
Ctsb, Pinx1, Hmbox1, Ints9, Extl3, Bnip3l, ENSMUSG00000114621, Nudt18, Xpo7, Fndc3a, Itm2b, Gm49164, Esd, Lrrc63, Lcp1, Cog3, Gpalpp1, Nufip1, Serp2, Ccdc122, Lacc1, Enox1, Rgcc, Kbtbd7, ENSMUSG00000093684,
Rps3a2, ENSMUSG00000115720, Pcdh9, ENSMUSG00000115315, Gm41231, Tbc1d4, D130079A08Rik, Rbm26, Ndfip2, 9330188P03Rik, Gpc6, Dzip1, Rap2a, Gm5089, Gm49260, Ggact, 4930594M22Rik, Itgbl1, Oxct1, Ttc33, ENSMUSG00000087532, Dab2, Osmr, Gm49206, Cplane1,
Nipbl, Tars1, Gm49115, Sema5a, Snhg18, Mtdh, Matn2, Kcns2, Rnf19a, Ankrd46, ENSMUSG00000115127, Ywhaz, Slc25a32, Dcaf13, Oxr1, Eif3e, Gm23343, ENSMUSG00000072584, Has2, Has2os, 9130401M01Rik, Zhx1, Gm29394, Ntaq1, Anxa13
